ZNF646 (zinc finger protein 646)
Homo sapiens, ChEA3 tissue library, pancreas

Content: genes co-expressed with the factor in samples of this tissue

Co-expressed genes (300):
TAOK2, CACTIN, FBXL19, ATG2A, WDR81, WDR24, CASKIN2, INTS1, ZNF213, AXIN1, RP11-1212A22.1, RFX1, TNRC18, ZNF282, TBC1D10B, PHRF1, RNF40, CIC, PKD1P1, AP5B1, CLCN7, AP5Z1, RP11-958N24.1, RPTOR, PRR12,
SIX5, ZNF574, BRAT1, ZNF526, NDOR1, MAP3K11, SBF1, PPAN-P2RY11, REXO1, RNF31, DPP9, POLRMT, NUMA1, TMEM250, RAB43, NCOR2, ATXN2L, ZC3H4, XYLT2, SCRIB, EDC4, BRF1, ZNF335, SLC26A1, INPPL1,
SCAF1, FBRS, ARHGAP39, XAB2, TRIOBP, TRIM11, SLC4A2, PROB1, HGS, PCNX3, SPNS1, PKD1P6, BCAR1, NEURL4, MED15, AP2A1, E4F1, TBL3, LRFN4, NLRX1, BCL9L, ZNF598, DGKZ, CAPN15, SETD1B,
ZNF687, ZNF865, ZBTB7B, LIMK1, CRAMP1, SETD1A, SACK1H, CSNK1G2, PACS2, MED22, ERF, CAPN10, EGLN2, PLXNB2, ATP13A2, CTBP1, CARD10, MBD3, OSBPL5, HSF1, PLEC, PKD1, SRCAP, LRRC14, FZR1,
LDB1, BTBD2, CEP170B, NELFB, PITPNM1, LMF2, ABHD17A, DVL1, MUS81, CDAN1, EVI5L, NCLN, DGKQ, TUT1, RNF123, KMT2B, ATP13A1, STRN4, PIEZO1, PNPLA6, GMEB2, CLIP2, MNT, NADK, ZNF707,
RAVER1, MAD1L1, RXRA, PIGQ, PGAP6, PLD2, SNAPC4, FAAP100, TOP3B, INPP5E, CHERP, ZC3H7B, TRMT2A, MYO18A, ARHGEF11, NCKAP5L, DHX34, SEMA4C, UPF1, EME2, MIER2, RPAP1, TRAPPC14, RP5-979D14.1, SAMD10,
PPP1R26, NAGPA, AGRP, LAMA5, MIGA2, DENND4B, PIP5K1C, UNC93B1, UNKL, ANAPC2, PPP1R9B, ADAMTSL5, STK11, XRCC3, SAMD1, ZDHHC8, SLC2A4RG, SLC12A4, SEPTIN9, TSC2, MYO9B, KATNIP, KLHL26, AGRN, RHBDF1,
KIAA0930, RNPEPL1, HCFC1, SSH3, SCAMP4, SIPA1, PTPN23, MOV10, ATXN7L3, AMDHD2, SF3A2, EHMT2, MAP1S, MAU2, SLX4, FBF1, ANKRD9, RPS6KA4, ABCD1, ALG12, MED25, CORO1B, ZC3H18, PWWP2B, NRBP2,
ZNF768, RPUSD1, CNOT12, ABCC10, SLC52A2, AARS2, TEKTIP1, PRAG1, FLYWCH1, RAB40C, CICP16, ABHD16B, FBXL18, ARHGEF18, ZFP41, ZNF219, LZTR1, PFKL, SLC38A7, FBXO46, DHX37, CPTP, C15orf62, CCDC9, TEPSIN,
KIF7, AKT1, SMPD4, DDX51, ZYX, MLLT1, SBNO2, CICP18, RUSF1, ARAP1, PLOD3, TRIM41, PLEKHH3, TECPR1, WDR90, GGA3, ITPR3, CLUH, ALDH16A1, B4GALT2, TRABD, ELL, MVP, BAHCC1, SKI,
POLD1, TSKU, SIRT7, RTEL1P1, NCDN, SH3GL1, BRPF1, FHIP1B, ZNF517, TRAF7, C2CD2L, LONP1, PPP6R1, WIZ, KLHL17, TYRO3P, PML, RBM10, RAI1, RNF44, CELSR1, ZNF142, TMEM132A, ZNF512B, KLHL25,
MFSD12, ZNF205, BOK, EPHB4, GRK2, UBALD1, OGFR, ATG9A, TONSL, SH3BP1, ARHGAP27, C19orf47, ACTMAP, AGAP3, TMEM94, ANKMY1, MGAT4B, CLN6, MOGS, JUP, MTA1, ZNF316, RHOT2, CEP131, VPS51
